Organism: Xenopus tropicalis
Source: Gene Ontology annotations
Aspect: biological process
Evidence codes: IEA electronic annotation

Genes annotated directly (1):
- wrn (Werner syndrome, RecQ helicase-like): acts upstream of or within, IEA

GO term: DNA geometric change
The process in which a transformation is induced in the geometry of a DNA double helix, resulting in a change in twist, writhe, or both, but with no change in linking number. Includes the unwinding of double-stranded DNA by helicases.
Identifier: GO:0032392
Parent terms: is a DNA conformation change
